Organism: Mus musculus
Source: miEAA, NPInter mature

microRNAs (4):
- mmu-miR-200a-3p
- mmu-miR-495-3p
- mmu-miR-141-3p
- mmu-miR-1192

microRNA set: Gm11972
